# Cullin protein, neddylation domain

Organism: Homo sapiens
Source: Harmonizome dataset InterPro Predicted Protein Domain Annotations
Set type: protein domain
Association: protein-protein domain associations by sequence similarity to domain signatures
Measurement: association by computational motif search

Genes (7):
CUL1, CUL2, CUL3, CUL4A, CUL4B, CUL5, CUL9

Link: https://www.ebi.ac.uk/interpro/entry/IPR019559
